UDP-galactose transmembrane transporter activity
Homo sapiens, Gene Ontology annotations

Enables the transfer of a UDP-galactose from one side of a membrane to the other. UDP-galactose is a substance composed of galactose in glycosidic linkage with uridine diphosphate.

Identifier: GO:0005459
Parent terms: is a pyrimidine nucleotide-sugar transmembrane transporter activity
Aspect: molecular function
Evidence codes: IBA biological aspect of ancestor; IEA electronic annotation; TAS traceable author statement

Genes annotated directly (3):
- SLC35A3 (solute carrier family 35 member A3): enables, IBA; IEA
- SLC35A2 (solute carrier family 35 member A2): enables, TAS PMID:9010752; TAS; IBA
- SLC35B1 (solute carrier family 35 member B1): enables, TAS PMID:9010752; IBA
